bipolar cellular bud site selection
Saccharomyces cerevisiae S288C, Gene Ontology annotations

The process of defining subsequent sites of bud emergence such that budding takes place at alternating poles of a budding cell.

Identifier: GO:0007121
Synonyms: bipolar bud site selection
Parent terms: is a cellular bud site selection; is a cell budding
Aspect: biological process
Evidence codes: IBA biological aspect of ancestor; IEA electronic annotation; IGI genetic interaction; IMP mutant phenotype; TAS traceable author statement

Genes annotated directly (16):
- VRP1 (Vrp1p): involved in, IMP PMID:9412475
- MYO3 (myosin 3): involved in, TAS PMID:10652251; IEA
- RAX2 (Rax2p): involved in, IGI with AXL1 PMID:11110666; IMP PMID:11110666
- PAN1 (actin cytoskeleton-regulatory complex protein PAN1): involved in, IMP PMID:8756649
- STE20 (mitogen-activated protein kinase kinase kinase kinase STE20): involved in, IGI with CLB2 PMID:10866679; IMP PMID:10866679
- BUD2 (GTPase-activating protein BUD2): involved in, IMP PMID:2065354
- MYO5 (myosin 5): involved in, TAS PMID:10652251; IEA
- SPA2 (Spa2p): involved in, IMP PMID:8909546; IBA
- PEF1 (Pef1p): involved in, IMP PMID:17640275
- PEA2 (Pea2p): involved in, IMP PMID:8909546
- ATC1 (Atc1p): involved in, IMP PMID:11065362
- SPH1 (Sph1p): involved in, IMP PMID:9214378; IBA
- RSR1 (Ras family GTPase RSR1): involved in, IMP PMID:2065354
- BUD6 (formin-mediated actin nucleation enhancer): involved in, IMP PMID:8657162; IMP PMID:9247651
- BUD5 (Ras family guanine nucleotide exchange factor BUD5): involved in, IMP PMID:1905981; IBA
- RAX1 (Rax1p): involved in, IGI with AXL1 PMID:14980713; IMP PMID:14980713
